Organism: Homo sapiens
Source: Harmonizome dataset GO Biological Process Annotations
Set type: biological process
Association: gene-biological process associations from curated gene annotations
Measurement: association by literature curation

Genes (14):
APC, C15orf62, CCL21, CCR7, CDC42, CDC42EP1, CDC42EP2, CDC42EP3, CDC42EP4, CDC42EP5, F2RL1, KIT, KLHL41, WASHC1

Gene set: regulation of pseudopodium assembly
Any process that modulates the frequency, rate or extent of the assembly of pseudopodia. (Gene Ontology, GO_0031272)
Link: http://amigo.geneontology.org/amigo/term/GO:0031272
